Phenotype: increased circulating histidine level
Species: Mus musculus
Database: Mouse Genome Informatics, Mammalian Phenotype annotations of single-gene genotypes
Description: the amount of the amino acid histidine in the blood is more than expected
Identifier: MP:0011652
Parent terms: is a abnormal circulating histidine level; is a increased circulating amino acid level

Genes whose perturbation gives this phenotype (2):
- Arg1 (arginase, liver): Arg1<tm1Rki>/Arg1<tm1Rki> PMID:12052859
- Slc38a3 (solute carrier family 38, member 3): Slc38a3<m1Ingm>/Slc38a3<m1Ingm> PMID:26490457
